# Smarca2

Organism: Mus musculus
Source: miEAA, NPInter mature

microRNAs (10):
- mmu-miR-101a-3p
- mmu-miR-101b-3p
- mmu-miR-144-3p
- mmu-miR-1892
- mmu-miR-19a-3p
- mmu-miR-26a-5p
- mmu-miR-27a-3p
- mmu-miR-27b-3p
- mmu-miR-433-3p
- mmu-miR-6240
